Organism: Rattus norvegicus
Source: miEAA, GO Annotations indirect mature

microRNAs (1):
- rno-miR-30e-5p

microRNA set: G protein-coupled acetylcholine receptor signaling pathway (GO:0007213)
